MLXIP (MLX interacting protein)
Homo sapiens, ChEA3 tissue library, colon

Content: genes co-expressed with the factor in samples of this tissue

Co-expressed genes (300):
ABR, PLEKHA6, TPCN1, TRPM4, MINK1, DAB2IP, SLC22A23, CAPN5, RAPGEFL1, ARHGEF10L, ADCY6, GBA2, PIK3C2B, ABO, ARHGAP44, EPHA10, PHYKPL, GAK, WNK2, ATP2C2, NHSL3, LLGL2, PLEKHH1, MGLL, MTMR11,
SEMA4G, MICAL3, TEP1, TRAK1, MAST2, SACK1E, AKAP1, PPP1R13B, SLC44A4, NEO1, DNM2, CNNM4, PADI2, BDH1, CGN, HSD11B2, VIPR1, WNK4, MYO7B, DOP1B, MUC4, SATB2, BRPF3, CDHR1, TFCP2L1,
SLC9A1, KIF13B, MAPK13, VAV3, CANT1, SMPD3, ATP2A3, NRARP, CPT1A, CKMT1A, ECHDC2, SHROOM1, BICDL2, MYO1D, FZD5, GALNT12, GOLM1, CC2D1A, B4GALNT3, NIPAL2, SRC, ENGASE, TJP3, ABCC3, MCF2L,
CES3, GRAMD4, CLMN, PITPNM3, MAVS, NPIPB5, SH3PXD2A, SH3RF2, AMN, MYH14, GSTK1, AHCYL2, ERN2, HNF4A, EPS8L3, ST14, CTDSP2, PDCD4, MGAT4B, TMEM131, KLC4, MOB3B, D2HGDH, PLXNB1, MT-CYB,
NADSYN1, SLC35E2B, TMT1A, PCDH1, CTNND1, AOC1, PAQR8, PPP1R1B, H6PD, IHH, SPIRE2, ELF3, MT-ND1, SCNN1A, INF2, ACVR1B, TCEA3, PTK6, CDC50B, ERBB2, ACVRL1, ACADVL, CDX1, PAPSS2, MVP,
RBM47, ACAD10, PIGZ, SLC22A5, DTX4, RAVER2, MYO15B, OSBPL7, PDE8A, SLC6A7, TSC2, ESRP2, MMP15, LIMK2, PLA2G4F, TMEM63A, GSDMB, VDR, NR1I2, FARP2, SLC17A4, MAN2C1, GNA11, FCSK, PTPN18,
CAMK2N1, STAP2, TOX3, MISP, EPHX2, SUCLG2, LENG8, GPT, PACSIN2, ANXA11, CMBL, KIAA1671, HECTD3, SRRM2, TGOLN2, TMEM94, C1orf21, WWP2, ARHGAP17, BAIAP2L2, RAB5B, DGKQ, TTLL3, MYORG, HNF1B,
ZFYVE28, TMEM236, NBL1, PFKL, ARHGAP27, ERGIC1, NOL4L, LDHD, FCGBP, MTATP6P1, ARHGEF40, PLEKHA7, ADRA2A, PRKAB1, HOOK2, USH1C, CLDN3, ANO9, NUMA1, PARM1, TTC22, SIDT2, EPN1, GUCY2C, CYP4F12,
CWH43, AHSA2P, RETSAT, ST6GALNAC1, TLE1, APPL2, ENOSF1, FHDC1, UNC13B, NFATC2IP, ZFP36L2, TACC2, CHP2, ZDHHC7, VSIG2, MT-CO3, MT-ND6, MBOAT1, TMPRSS2, GOLGA3, ESRRA, RP11-231C14.4, HDHD3, MATN2, UBE3B,
NPIPB3, WASHC2C, NAPEPLD, ARHGEF11, MIGA2, AIFM3, GPD1L, MPST, PTPN21, ASAP3, NUDT16, TNRC18, TMEM54, PLCD1, HHLA2, ATP8B1, FAM120A, RUSF1, MUC5B, APOBR, PHLDB1, PRR5L, TRABD2A, TP53I3, PLCD3,
MT-ND3, PROM2, ACADS, SPACA4, PTPRF, MARVELD3, CLSTN1, IGSF9, LTBP4, TNFRSF11A, SLC44A3, ANO10, ZNF703, SLC4A4, SPPL2A, ARSD, SNX33, SGK2, TPRN, LGALS4, CDKN2B, EXOC3, DQX1, KLF4, ZNF219,
SLC35B3, ARHGEF2, SRSF5, AUTS2, PPARGC1B, ACSS2, PLEKHG6, VILL, CHMP4B, SLC8B1, EYA2, HECTD4, BCL2L15, CAMSAP3, PLCE1, GOLGA2P5, RFLNA, MYO18A, TSPAN3, ATP1A1, PCSK7, RREB1, MST1R, HEPH, SH2B1
